acute promyelocytic leukemia cell
Homo sapiens, Harmonizome dataset TISSUES Text-mining Tissue Protein Expression Evidence Scores

A subtype of acute myelogenous leukemia (AML), a cancer of the blood and bone marrow. In APL, there is an abnormal accumulation of immature granulocytes called promyelocytes. (BRENDA Tissue and Enzyme Source Ontology, BTO_0004585)

Set type: tissue
Association: protein-tissue associations from automated text-mining of biomedical literature
Measurement: association by text-mining

Genes (189):
RARA, PML, ITGAM, ZBTB16, CD33, CEBPE, PRAM1, ASB2, RARS1, UBA7, ANXA8, BLZF1, CHMP5, NCOR1, USP37, F3, ANXA5, THBD, ZSWIM2, ANXA2, IRF1, WIPI2, PGM3, PSMD1, CASP3,
BAX, DAXX, CTSG, IRF9, CD34, GINS2, G0S2, SH3BGRL3, FUT4, CYP26A1, HSH2D, PSMC2, USP18, HDAC9, PHB1, ITGAL, SPI1, ISG20, TOP2B, HK3, GABARAPL2, UBE2D3, PHF8, CSF3R, JUN,
ISG15, STAT2, CSF2, STAT1, WIPI1, DBNL, IFNA1, CD38, BCL2L1, AQP9, GALM, RNF4, BCL2, DAPK2, MAP1S, PDS5B, SP100, PSMB9, FPR2, PSMB8, S100A10, STN1, CISH, CEBPB, TNFSF10,
FLNB, BIRC5, CCL24, DRAM1, ABCB1, CELA2A, BIRC6, JAML, KLF3, MIRLET7D, RPA2, MFGE8, HPRT1, CASP8, HOXA1, KLF5, BCOR, ANK1, PARP1, HOXC4, ORM2, ELF4, GABARAPL1, TRIM27, MAPK8,
PRKN, MIR146A, PLG, PLSCR1, AS3MT, LY6E, FLNA, MIR107, XIAP, PCGF2, BRWD1, PRKCD, BBOX1, MAP2K4, PINX1, TNFAIP2, SIAH2, PLAT, MIR15B, CXCL8, LMO1, MAP4K1, MPO, STAT3, SEC23B,
ICAM1, KRT10, CEACAM8, TNF, MIRLET7C, WDR11, UBE2H, CASP9, CSHL1, CD9, MBD1, BHLHE40, ITPR2, TP53, CD52, NUP214, RXRA, AKT1, OSGEP, TUBB, CDK4, CDKN2D, UBE2D2, CDKN1A, IRF8,
PIAS1, IFIT1, PIK3C3, NCAM1, PPM1D, CDKN1B, CD44, TCF3, PIK3CD, ESM1, SET, IL3, DNMT3B, CDK2, PRC1, CD7, SIAH1, IL1B, ID1, LTF, PSMB10, PRDX3, NUP98, SUMO3, ABCC1,
CD53, ALPG, ALPL, ALPP, PPP1R15A, LEPR, MTOR, ITGA4, FYB1, ANXA1, CXCR1, YWHAE, NDRG2, SUMO2
